GO Biological Process Annotations
Organism: Homo sapiens
Source: Harmonizome
curated annotations of genes with biological processes

cell-cell signaling involved in mammary gland development: HOXA5, LRP5
  Any process that mediates the transfer of information from one cell to another and contributes to the progression of the mammary gland, from its initial state to the mature structure. (Gene Ontology, GO_0060764)
d-alanine family amino acid metabolic process: DAO
  The chemical reactions and pathways involving D-alanine and related amino acids. (Gene Ontology, GO_0046144)
lipid transport across blood brain barrier: MFSD2A
  The directed movement of lipid molecules passing through the blood-brain barrier. (Gene Ontology, GO_1990379)
metanephric mesenchymal cell proliferation involved in metanephros development: BMP7, SHH, STAT1
  The multiplication or reproduction of cells, resulting in the expansion of a metanephric mesenchymal cell population. (Gene Ontology, GO_0072136)
positive regulation of apoptotic process by virus: BAD, BCL2L11
  Any viral process that activates or increases the frequency, rate or extent of cell death by apoptotic process. (Gene Ontology, GO_0060139)
cytoplasmic rna surveillance: SUPV3L1
  The set of processes involved in identifying and degrading defective or aberrant RNAs within the cytoplasm. (Gene Ontology, GO_0071026)
cell-cell adhesion involved in neuronal-glial interactions involved in cerebral cortex radial glia guided migration: DAB1
  The interaction between two cells that modulates the association of a neuronal cell and a glial cell involved in glial-mediated radial cell migration in the cerebral cortex. (Gene Ontology, GO_0021813)
positive regulation of glycoprotein biosynthetic process involved in immunological synapse formation: CCR7
  Any positive regulation of glycoprotein biosynthetic process that is involved in immunological synapse formation. (Gene Ontology, GO_2000526)
early endosome to recycling endosome transport: CORO1A, MYO1D
  The directed movement of substances, in membrane-bounded vesicles, from the early sorting endosomes to the recycling endosomes. (Gene Ontology, GO_0061502)
canonical wnt signaling pathway involved in positive regulation of cell-cell adhesion: PLPP3
  The series of molecular signals initiated by binding of a Wnt protein to a frizzled family receptor on the surface of the target cell, followed by propagation of the signal via beta-catenin, and ending with a change in transcription of target genes involved in the positive regulation of cell to cell adhesion. (Gene Ontology, GO_0044329)
regulation of neurotrophin production: ADORA1, FURIN, HAP1
  Any process that modulates the frequency, rate, or extent of production of a neurotrophin. (Gene Ontology, GO_0032899)
mineralocorticoid metabolic process: CACNA1H, CYP11B1, CYP11B2, CYP21A2, HSD3B1, HSD3B2
  The chemical reactions and pathways involving mineralocorticoids, hormonal C21 corticosteroids synthesized from cholesterol. Mineralocorticoids act primarily on water and electrolyte balance. (Gene Ontology, GO_0008212)
regulation of voltage-gated chloride channel activity: CFTR
  Any process that modulates the frequency, rate or extent of voltage-gated chloride channel activity. (Gene Ontology, GO_1902941)
negative regulation of glomerular filtration: F2R, GJA5, PTPRO, UTS2, UTS2R
  Any process that stops, prevents, or reduces the frequency, rate or extent of glomerular filtration. Glomerular filtration is the processs whereby blood is filtered by the glomerulus into the renal tubule. (Gene Ontology, GO_0003105)
nucleotide-binding oligomerization domain containing 2 signaling pathway: NFKBIA, NOD2, OTULIN, RELA, RIPK2
  Any series of molecular signals generated as a consequence of binding to nucleotide-binding oligomerization domain containing 2 (NOD2). (Gene Ontology, GO_0070431)
positive regulation of non-canonical wnt signaling pathway via jnk cascade: NKD1
  Any process that activates or increases the frequency, rate or extent of non-canonical Wnt signaling pathway via JNK cascade. (Gene Ontology, GO_1901231)
negative regulation of canonical wnt signaling pathway involved in controlling type b pancreatic cell proliferation: SFRP1
  Any process that stops, prevents, or reduces the frequency, rate or extent of canonical Wnt signaling pathway modulating the rate or frequency of pancreatic B cell proliferation. (Gene Ontology, GO_2000080)
olfactory bulb mitral cell layer development: OGDH, SALL1
  The progression of the olfactory bulb mitral cell layer over time from its initial formation until its mature state. The mitral cell layer is composed of pyramidal neurons whose cell bodies are located between the granule cell layer and the plexiform layer. (Gene Ontology, GO_0061034)
leukocyte chemotaxis involved in inflammatory response: FFAR2, LBP
  The movement of an immune cell in response to an external stimulus contributing to an inflammatory response. (Gene Ontology, GO_0002232)
tram-dependent toll-like receptor 4 signaling pathway: PRKCE
  Any series of molecular signals generated as a consequence of binding to a toll-like receptor 4 where the TRAM adaptor mediates transduction of the signal. Toll-like 4 receptors are pattern recognition receptors that bind bacterial lipopolysaccharide (LPS) to initiate an innate immune response. (Gene Ontology, GO_0035669)
negative regulation of smooth muscle cell apoptotic process: APOH, ARRB2, EDN1, IGF1, LRP6
  Any process that stops, prevents, or reduces the frequency, rate, or extent of smooth muscle cell apoptotic process. (Gene Ontology, GO_0034392)
modulation by symbiont of host programmed cell death: BAD, BCL2L1, BCL2L11, SERPINB9
  Any process in which an organism modulates the frequency, rate or extent of programmed cell death in the host organism. The host is defined as the larger of the organisms involved in a symbiotic interaction. (Gene Ontology, GO_0052040)
regulation of amino acid uptake involved in synaptic transmission: PER2
  Any process that modulates the frequency, rate or extent of the directed movement of amino acid neurotransmitters into a neuron or glial cell. (Gene Ontology, GO_0051941)
vesicle transport along actin filament: FNBP1L, MYO5A, WASL
  Movement of a vesicle along an actin filament, mediated by motor proteins. (Gene Ontology, GO_0030050)
negative regulation of defense response to bacterium: SIRT2
  Any process that stops, prevents or reduces the frequency, rate or extent of defense response to bacterium. (Gene Ontology, GO_1900425)
cellular response to type i interferon: IFIT1
  Any process that results in a change in state or activity of a cell (in terms of movement, secretion, enzyme production, gene expression, etc.) as a result of a type I interferon stimulus. Type I interferons include the interferon-alpha, beta, delta, episilon, zeta, kappa, tau, and omega gene families. (Gene Ontology, GO_0071357)
protein localization to site of double-strand break: PARP3
  Any process in which a protein is transported to, or maintained at, a region of a chromosome at which a DNA double-strand break has occurred. (Gene Ontology, GO_1990166)
protein import into mitochondrial intermembrane space: CHCHD4
  The import of proteins into the space between the inner and outer mitochondrial membranes. (Gene Ontology, GO_0045041)
adrenal cortex formation: CITED2, WT1
  The process that gives rise to the adrenal cortex. This process pertains to the initial formation of a structure from unspecified parts. The adrenogonadal primordium from which the adrenal cortex is formed derives from a condensation of coelomic epithelial cells (the urogenital ridge; the same structure from which gonads and kidney also originate). (Gene Ontology, GO_0035802)
negative regulation of photoreceptor cell differentiation: CNTF, NOTCH1, SOX8, SOX9
  Any process that stops, prevents, or reduces the frequency, rate or extent of photoreceptor cell differentiation. An example of this process is found in Drosophila melanogaster. (Gene Ontology, GO_0046533)
